# regulation of non-canonical NF-kappaB signal transduction

Organism: Canis lupus familiaris
Source: Gene Ontology annotations
Aspect: biological process
Evidence codes: IBA biological aspect of ancestor; IEA electronic annotation

Any process that modulates the frequency, rate or extent of the non-canonical NF-kappaB signaling cascade.

Genes annotated directly (6):
- AKIP1 (A-kinase interacting protein 1): involved in, IEA
- BCL3 (BCL3 transcription coactivator): involved in, IBA; IEA
- EDA (ectodysplasin A): involved in, IEA
- HSF4 (heat shock transcription factor 4): involved in, IEA
- PTPN22 (protein tyrosine phosphatase non-receptor type 22): involved in, IBA; IEA
- RASSF2 (Ras association domain family member 2): involved in, IBA; IEA

Further genes annotated to more specific terms (40):
ADGRG3, AGO1, C1QTNF3, CCL19, CYLD, FOXJ1, HAVCR2, IFI35, IL18R1, IL1B, LOC102157101, LRRC19, MKRN2, NFKBIA, NLRC3, NLRP12, NLRP3, NMI, NOD1, NOD2, NR3C2, PDCD4, PYCARD, RELA, RPS3,
SASH1, SHARPIN, SPHK1, SPI1, TCIM, TNF, TNFRSF11A, TNFSF14, TRIM21, TRIM44, TRIM55, TRIM56, TRIP6, UACA, VCP

Identifier: GO:1901222
Synonyms: regulation of NIK/NF-kappaB cascade; regulation of NIK/NF-kappaB signaling; regulation of non-canonical NF-KB signaling; regulation of noncanonical NF-kappaB signaling; regulation of noncanonical nuclear factor kappaB (NF-kappaB) pathway
Parent terms: is a regulation of intracellular signal transduction
Regulates: regulates non-canonical NF-kappaB signal transduction
Child terms with annotated genes: negative regulation of non-canonical NF-kappaB signal transduction (16); positive regulation of non-canonical NF-kappaB signal transduction (28)
